# TOM complex

Organism: Gallus gallus
Source: Gene Ontology annotations
Aspect: cellular component
Evidence codes: IBA biological aspect of ancestor; IEA electronic annotation

A large mitochondrial outer membrane translocase complex that mediates transport of proteins into mitochondrial compartments. TOM transports beta-barrel precursors across the outer membrane and the sorting and assembly machinery (SAM complex) inserts them into the target membrane.

Genes annotated directly (3):
- MUL1 (mitochondrial E3 ubiquitin protein ligase 1): part of, IEA
- TOMM6 (translocase of outer mitochondrial membrane 6): is active in, IEA | part of, IBA
- TRABD (TraB domain containing): part of, IEA

Identifier: GO:0140596
Synonyms: translocase of the outer mitochondrial membrane
Parent terms: is a mitochondrial outer membrane translocase complex
